Organism: Homo sapiens
Source: ChEA3 tissue library, hematopoietic
Content: genes co-expressed with the factor in samples of this tissue

Co-expressed genes (300):
CA5A, NPFFR1, DACT3, HAMP, RIMS2, STAC2, SSTR2, DRAXIN, PLPP2, PDE4C, ZNF71, MOGAT3, TLCD2, ZNF554, SLITRK2, GGT6, COLEC12, AC073065.3, USHBP1, CHST6, GTF2IRD1, ZNF843, CAPS, STK33, TSPAN10,
SULT2A1, TCF23, EIF4BP1, MOBP, DNAL1, OR7E87P, RP11-317G22.2, SOCS5P2, TYRO3, OPRD1, P2RX5-TAX1BP3, PRKN, TACC2, RP11-286N22.8, FITM2, ZNF713, ZNF793, BCAP31P2, C5AR2, PLA2G4C, SLC28A2, TSLIG3C, GHR, TERB1, ZNF385C,
IQANK1, PCDHB1, PRR27, SLC1A6, MYH7B, RP5-966M1.7, CATSPERG, IYD, CYP3A43, RP11-15G8.1, PIGR, C2orf92, SAMD5, A1BG, SLC1A2, PRSS27, MRPS17P1, SLC44A5, SLC7A14, SLC29A4, CHST5, TFAP4, RFTN2, ASGR1, ZNF483,
CFAP74, CPT1C, TNNT2, RERG, ADAM29, SLC52A1, FBLIM1, SYNPO2L, SMR3B, CDKL5, ZFP14, SLC24A2, MAPT, ZNF382, SH2D3A, ARHGEF4, RP11-392P7.1, HMGB1P39, CFAP251, AC132008.1, MAS1, LRRC74B, RBM46, DENND2C, NANOG,
KCTD19, ZNF969P, ZNF716, CTRC, CFAP221, CAMK2B, LIPG, HERC2P8, KCNH6, SPIRE2, CA6, SHISA2, TMEM52B, FBXO27, HERC2P5, VSTM4, C3orf70, ZBTB8B, MPLKIP, ATP6V0D2, PTPN3, TMEM266, ANKS1B, STPG1, GLB1L3,
CCDC30, PDE6A, DENND2A, KB-1980E6.2, CHRNB4, RP11-58E21.1, RBM22P2, ABCB5, CYP4F8, AC016712.1, CNTNAP3, CABCOCO1, ZNF774, UQCRHL, RP5-1193P9.2, IGHVII-62-1, RP11-17E15.1, RP11-529J17.5, AC005042.1, AC006499.9, AC007322.5, AC008622.1, AC008641.1, AC011380.1, AC012363.1,
AC016734.1, AC018902.1, AC022210.1, AC026449.1, AC055866.1, AC069499.1, AC073130.2, AC091304.1, AC098784.1, AC104581.1, AC105009.1, AC126407.1, AL049872.1, AL138751.1, AL158839.1, AL356135.1, AP001888.1, CR759815.1, CR847794.1, CT476828.15, CT476828.7, CT476828.8, CTD-2031P19.4, GU182354.5, GU182358.3,
HCG19P, IGHD1-1, IGHD1-14, IGHD1-20, IGHD1-26, IGHD1-7, IGHD1OR15-1A, IGHD1OR15-1B, IGHD2-21, IGHD4-11, IGHD4-17, IGHD4-23, IGHD4-4, IGHD4OR15-4A, IGHD4OR15-4B, IGHD5-12, IGHD5-18, IGHD5-24, IGHD5-5, IGHD5OR15-5A, IGHD5OR15-5B, IGHD6-13, IGHD6-19, IGHD6-25, IGHD6-6,
IGHD7-27, IGHV1OR16-2, IGHVIII-22-2, KRT18P53, NMTRS-TGA3-1, RP1-66C13.2, RP11-145M9.2, RP11-157B13.10, RP11-23E10.5, RP11-324E6.8, RP11-395E19.5, RP11-432M8.4, RP11-435I10.6, RP11-467N20.8, RP11-552E4.4, RP6-166C19.17, RP6-166C19.18, RP6-166C19.20, RP6-166C19.23, RPL41P5, TRBD1, TRDD1, TRDD2, TRDD3, TSPY16P,
USP9YP22, USP9YP24, WI2-1043J20.1, GS1-388B5.8, FXYD6P3, RP11-627K11.5, AC087651.1, TSPY21P, RP11-483E23.12, RP11-536P16.11, CH17-184J24.5, ADAMTS4, AC087499.8, CTD-2057D4.2, AC063956.1, AC063956.2, RP11-507A3.1, RP1-37N7.7, RP13-177J6.1, RP13-177J6.2, CT47A6, TRAPPC2P9, RP6-166C19.12, RP6-166C19.13, RP6-166C19.15,
RP6-166C19.16, RP6-166C19.19, RP6-166C19.21, RP11-105L10.1, ELOCP13, A2ML1, CTD-2579N5.4, KRTAP9-11P, RP11-42I10.3, TSPY18P, TSPY19P, CYP3A137P, HAP1, RP11-485B17.12, CH17-223I5.7, AC006335.10, GU182354.3, DUX4L12, CTB-147N14.7, RP11-1236K1.11, KRTAP5-14P, RP4-608O15.3, AC010154.2, RP11-790L1.3, RP11-153F5.2,
AL135842.1, RP11-492L8.1, AP000351.4, RP11-564H18.1, RP1-202I21.3, KSR1P1, LGI1, REXO1L4P, PRAMEF28P, RP11-568A7.1, RPS27AP14, AC137527.2, RP11-932O9.3, RP11-160K17.1, RP5-1014O16.9, RP1-232L24.5, SLC25A1P2, ELOCP5, AC009947.2, GU182353.5, RP11-373F14.2, RP11-657G5.2, PLA2G12AP2, AGPAT5P1, RP11-167H9.1

Transcription factor: ZNF169 (zinc finger protein 169)
